# laterodorsal subdivision of area 8

Organism: Homo sapiens
Source: Harmonizome dataset Allen Brain Atlas Prenatal Human Brain Tissue Gene Expression Profiles
Set type: tissue
Association: gene-tissue associations by differential expression of gene across tissues
Measurement: gene expression by microarray

High expression (1640):
SLC36A2, CDIP1, LINC00482, PHF1, LHFPL4, FAM201A, LGALS13, GRWD1, ADAMTS13, NUDCD3, OR2AG2, PRICKLE3, CCN5, ATG2A, CYP11A1, HMGN3-AS1, ATF4, COMMD7, LOC388955, MRPL12, LINC00304, MXD4, HILPDA, KLK2, CIAPIN1,
TIMM17B, MLST8, ZMAT5, GIPC1, NUDT13, GET4, BAD, FLAD1, IP6K2, DPH2, MRPS11, ZER1, CREB3, HDLBP, RPS6KL1, ACTL6B, CCNQP1, ABCA10, KRT32, LOC100287852, LSMEM1, UBR4, TTC9C, USF2, PYCR3,
MOSPD3, C8orf33, MCRIP1, TXN2, ZNF593, TARBP2, KRTAP11-1, POLR2F, FOXR1, FSTL3, ARFIP2, BANF1, OTUB1, WFDC12, ANKRD39, TPRN, RNF5, EIF3IP1, CYB5D1, SESN2, KLF17, MED19, PYM1, LIX1L, GET3,
RPP21, NR2C2AP, PSMB3, STK16, PCDHGA7, INO80E, POP7, LMBR1L, UBE2J2, HSPG2, BLMH, HINT2, P2RY4, SSNA1, COPE, PLA2G5, PREB, RNF185, ALKBH2, FAM32A, UBASH3B, DCTPP1, CUEDC2, MIEN1, LINC02880,
WDR77, FZD4, ASB18, CASTOR3P, PRMT1, MPG, SLC24A2, POLR2J2, NUP58, ILF2, ZNF32, LOC145783, CYBC1, GOSR2, CHD3, C19orf47, ACTR1B, OGG1, RNF166, AP4M1, RFNG, DLK2, FASTKD4, MRPL24, PLEKHO1,
PINX1, DDO, FAAP20, CTU2, ZNF627, TUBA3E, UBE2L6, LOC339352, TTC5, PAM16, OXLD1, SRA1, METTL22, EIF5A, ZNF571, B4GALT7, CHKB, EIF2B4, HES4, BNIP1, ALKBH4, HEXD, MRPL46, EPM2A, LINC00526,
OR5H1, NOXA1, NT5M, CENPT, MANBAL, SLC25A11, BCAS4, DCTN3, AKR1B10P1, SDHAF1, DBNL, NDUFA11, AP5Z1, ATXN7L1, WWTR1-AS1, PPP1CA, ZNF821, PCDHGA5, UCK1, CYP2W1, SIRAL1, PMS2P5, FLJ32154, RBSN, ATP6V0E2-AS1,
RPS6KB2, ADCY10, TUBA3D, ALDOB, TANGO2, PIP4P1, BRMS1, DUSP4, CAPNS2, CAPNS1, UBE2MP1, ACOT8, SPRR2E, SAC3D1, FKBP4, XRCC3, STAG3L2, SNHG11, ERP29, HYAL2, ANAPC11, UFSP1, SCAND1, FBXO31, PPOX,
CYC1, MIF, MRPL14, IDUA, RASSF1, ZNF74, VILL, DRAP1, UFD1, CYGB, NUDT14, FKBP8, PCYT2, KRT13, RPUSD3, SDHAF2, ASB10, LOC100129138, APH1A, LAGE3P1, SDR39U1, GALE, ODAPH, PIN1P1, USE1,
IRF3, IFT20, CPSF4, ARF5, SSR4P1, COMMD1, ACYP2, JUP, AKR1C3, LOC100287015, RUVBL2, CCNQ, LSM10, PQBP1, SPDYC, IL17A, CIAO3, PRELID1P1, IL17F, CFAP97D1, EMID1, ALG12, LOC554206, NDUFB11, PTGES2,
ATP5MF, ARSD, ASB16, UBOX5, MRPS26, ZFPL1, IL10RB, NOL12, CBLL2, ERI3, CIAO2B, LRRC74BNL, MRPL54, MIEF2, OR6B3, C1orf50, MAPK12, TBC1D22B, IYD, PSMB11, NHERF4, TRABD2A, ATP5MC1, MRPL41, NUDT22,
COPS7A, OR10H4, SLX9P1, VPS72, NDUFB7, TRUB2, SLC39A3, WASH2P, SFXN4, ST3GAL4, CIZ1, SLX9, KTI12, CDC34, RHOT2, KRT33B, PARD6A, ITGB6, PSMG4, PECR, OR2S2, CCDC124, ZNF606, ALKBH7, MPV17L2,
CHCHD5, OR1F2P, GRIPAP1, ZBTB7C, EXOSC4, INHA, LOC729887, SCNM1, CEP250, MTMR14, PROX2, KRTAP4-11, COASY, TMED9, NUBP2, MOB2, SMARCB1, MAPK11, ZSWIM3, KRTAP10-7, KRTAP10-5, TMEM151A, POLR3D, EIF4EBP1, GPR45,
UBXN6, UBE2M, RFLNA, PSME3, BAIAP2-DT, LOC100289143, MRPS34, ARMC6, BPHL, SCAP, OAZ2, PLA2G12B, NFKBIE, BUD23, PDZD11, PRADC1, TOM1, ME3, MS4A12, STX5, CKAP4, LNX2, C19orf25, SEPTIN3, NKX6-3,
ANAPC15, SF3B5, MRPL55, CCDC106, KRT78, NPRL2, LOC728739, DHDDS, PPP1R11, LOC100418883, TPTEP1, WDR74, ZNF81, CASP16P, FHL1, TUBAL3, MTMR9LP, MEDAG, TBX22, PSD, CCDC86, KPTN, PSORS1C1, REN, HOXC12,
RABEPK, MMACHC, CRAT, GRK6, ARRDC1-AS1, BORCS8-MEF2B, CCDC28B, TAS2R60, RPL3L, C6orf15, AIP, CCL25, ADGRF4, NRL, YAE1, SMIM22, ZC3HC1, C20orf203, ROGDI, PPP4C, MTX1, SLC12A9, MRPL4, FRS3, UNC13D,
MST1R, SF3A3, BUD31, ANKRD34B, DGUOK, UBN2, PKIG, TAAR6, SPMIP9, PCDHB15, HAGH, PFN1P2, DHX33, FOXE1, CLDN9, CIBAR1P2, EIF2B2, PCSK7, TTLL12, ANGPT4, TMSB4XP8, COMMD5, ACTBL2, RNF5P1, DNAJC30,
SLC39A4, NCBP2AS2, ENTR1P2, ARMC7, RNF25, NAA40, MYO19, SLC25A19, TRAPPC3, MTG1, ASTN2, PGBD2, ZNF408, MZT2B, ZFP41, RRP7A, YRDC, IL17RE, B4GALNT1, NSUN5P2, MNMIP1, ZNF566, DDX56, TRIM31, ADAMTS14,
GJB3, E2F4, C17orf107, NOX1, SYNDIG1, LRRC27, C1orf159, ZNF232, RRP9, NTHL1, ZMYND19, CASC2, OR6N1, METTL17, EOLA1, SGTA, GNB1L, KRTAP3-3, PLA2G6, ADRM1, ENDOG, DDX11L2, EBP, BRF2, ATP5MC1P5,
PCDHGC4, LOC643630, MAF1, PGK1, C1QBP, CYB561D2, NIPSNAP1, ADAMTS8, SNX32, ATP6V1F, ENTR1, TSEN15, CHMP6, MRPS12, FLYWCH1, BFAR, NDUFA13, PGLYRP1, GDF5, CDK5R1, GPX4, DTX2P1-UPK3BP1-PMS2P11, LACC1, SPEM1, ZAR1L,
RNF183, IGFL2, DCAF10, ZNF875, NHSL3, URAD, PCED1A, FAR2P1, BID, GABRQ, SMDT1, DLL3, ARPC3P3, ZNF622, GPX1, ABCG8, LINC00668, IMP4, KRT17, ILF3-DT, DCUN1D3, COQ4, HMGCLL1, SOBP, AOC4P,
LINC01003, HAND1, GGA1, BCL7B, PMS2P10, RBCK1, FZR1, ALOX15, ZNF252P, WDR20, CACFD1, BAP1, MAGEA5P, MLX, MIP, OR8H1, CUZD1, ZNF444, OTOF, NEUROG3, STARD7, ZNF428, PRKAR1B, MUS81, CMC2,
TIMM10B, UQCC6, LOC645752, TRABD, CHPF, NDUFS7, TRIM27, TINF2, FUNDC2, SLC66A2, ING4, ATP5MJ, PARP10, CCL22, THOC5, MRI1, ARFGAP2, FAM3A, MAFA, VPS28, OR2A1, FLOT1, ARPC4, IFNL2, H1-8,
SLC34A1, SURF1, IFI35, TMEM9, LY6E, H2BW4P, MED22, KRT33A, NSG1, CNIH3, LRRC26, ZFTRAF1, SNX18, ATP2A1, C8orf82, RABEP2, LYPD2, CCDC9, SMCO3, CSH1, TIMCC, NXT1, TYSND1, CAPN10, DIPK1B,
SSTR4, NEU3, SEPTIN7P9, LINC01278, FKBP1A, TOR2A, PATE3, LRRC61, CLINT1, SPACA1, SH3BP2, SLC25A29, SLFN12L, CCNL2, ZNF581, RUNDC3A, INTS12, CXCR2, RPS9, SNRNP70, HCAR2, PLEKHG2, RXRB, CFAP141, MAP1LC3A,
LOC100132319, WHR1, GPR142, NUDT3, C15orf40, STMP1, NAIP, OR52R1, NUP42, TUT1, MAD2L1BP, NPFFR1, KRTAP12-4, TMED1, NFKBIB, SLC22A10, JAGN1, INTS1, ARPC1A, DPH7, HES7, STRA13, VPS4A, MVB12A, CRYBB2,
FAM47C, NDUFAF5, SYS1, MIIP, PSMD8, FTSJ1, SYNGR2, SCGB1C1, EEF1A1P32, TSEN54, TOMM22, SENP3, CYB5B, GPR37L1, GALR3, THAP11, KANSL1L, OR2F1, GEMIN7, METTL2A, IL36G, DAPK3, DGCR5, KRTAP5-9, AP1S1,
CIMAP1A, BIN3, HAX1, ADGRE3, TMEM167B, RASGRF2, OR7A17, FYRD1, SUN5, MRPS23, IFNAR2, THOP1, DUX4L3, NELFB, CSAG3, RPUSD1, SGSM3, LOH12CR2, SEMA4B, RNF181, SFN, GUCY2GP, A2ML1, NAA10, WDR81,
PSMD13, PRH2, PGAM5, TRIM36, LOC100128364, IGLL3P, TUBB4A, MUC21, LOC100131785, E4F1, PDE4C, NTPCR, TMEM203, DEFB129, EXOC3-AS1, MED25, BCS1L, TAS2R45, LOC392352, TNFSF13, CCDC51, CABP2, DCST2, CENPBD1P, LTO1,
PMS2, AKAP4, RTBDN, TSC22D1, LOC441454, PMS2P4, FAM124A, OR8A1, NEU1, GPHA2, HPS1, DUS1L, UBL4A, FAM174C, ATP5F1C, PPID, MAPKAPK5-AS1, RNF113B, RND3, PCDHB19P, OR2A14, GPR156, KCNG2, LOC100129104, NEDD9,
TIMM22, ACP7, IGLL1, TSPY1, CDH24, TATDN3, SETD4, NXNL2, POLR3K, LOC730098, APBB3, SLC38A8, AUP1, RAB4B, GPS1, OR2AG1, KCNG4, TWF2, SFTPA1, CTU1, MSRB1, ABHD17A, DOK2, BOLA2, ALPP,
TMUB1, C7orf25, SLC6A18, ANAPC1P1, SLC25A4, PI3, RMND5B, CTAG2, SLC22A31, YIF1B, ADAM33, MAN1B1-DT, KLHDC3, KRT3, SCP2D1, POMGNT2, GFER, LOC729859, FAM228B, GNRH2, VCF1, TRPT1, EXOSC6, DYNLRB1, AKR1A1,
PCGF1, PDX1, FEZ1, BABAM1, INO80B, SPSB3, FRMD8, TMEM222, KLHL11, USP43, ZNF696, RBPMS2, NUDT16L1, MFSD6L, ZFAND2B, HTRA2, SPHK2, LAMTOR4, LRWD1, TAF7, CHCHD2, USH2A, MBD1, MED31, URB1,
GAS6, FAM47A, UPB1, IDH3B, MB21D2, ITK, GNRHR2, ARIH2OS, PRR13P3, KCNJ15, SNX25, ZBP1, EXOSC5, SUCLG1, OR8H3, GJA5, CTSD, DCHS2, PPP6R2, SDHAF4, GNB3, APOA4, UNC80, GFRA4, TEX44,
DUSP15, SHLD1, GMPPB, B3GNT2, GSTM2, PLA2G15, DPP3, RSAD1, RPRM, MVD, NFYC, SLAMF6, ASCL5, ZBTB22, HNF1A, ATP5PDP3, TMEM198, FBXL9P, KRT31, TSHB, MRPL38, FFAR3, SNAI1, TAGLN3, TMEM151B,
OR2A12, NEK8, MPI, LOC642661, MPV17, C11orf42, REG1CP, RAB5C, MOK, LOC645166, COL27A1, CTAG1B, USP26, APEH, TMEM62, PROP1, TRNAU1AP, NAGK, SLC28A3, FBXW9, PVRIG, HSD17B7P2, GFOD2, INS, SURF2,
AMN, FAM171A2, UNC119, MPC2, CORO1B, CYB5R1, KLF14, TLE5, MYOD1, SPRR2D, TOP3A, JMJD7, RPH3AL, MTFR1, LHX3, TNRC18, PANX3, HDHD5, DKFZP434F142, ILKAP, UCK2, CANT1, ZFR2, FOXC2, FLYWCH2,
LOC400943, DLAT, ZNF787, TSR3, C12orf56, ZSCAN2, TUBB3, FAM50B, SDE2, ZFP30, PIGS, SEC13, GDF7, ZNF777, MROH2A, AKR1C1, TMEM120A, RAD23A, GPR132, UCN2, FOXD2-AS1, DHRS12, SIGLEC15, CLDN4, SLC16A13,
LSM7, OR6C74, ACKR5, LOC100133211, SHARPIN, MED9, TRAF4, XTBD1, PIN1, STARD3, ZNF37A, SLC39A1, PRMT5, ATG101, LOC100289290, TMEM183A, INCA1, MON1A, KLC2, SNX11, EDA, TKT, WASH7P, MATN1-AS1, MAS1L,
CNOT9, KRTAP9-8, RBM38, TAAR8, NTMT1, TMEM143, OR14C36, AADACL3, SIAH2, REX1BD, PRRG3, COPS7B, GATB, CCDC42, CHST10, NHP2, ZNRD2, NR6A1, CTRL, NCR1, TRAPPC2B, ABHD17AP3, IPO5P1, PDCD6, TRIM77,
C17orf58, EGLN2, PRDX2, ZBTB12, CCDC57, NDP, KRTAP6-1, LDAF1, NEURL2, FAM8A1, F7, KLK12, DDX49, EIPR1, SPANXN2, MYL2, ZP3, GMPR2, KRTAP5-AS1, LOC646719, TUBB2B, SEPHS2, AMER3, NCK2, KRTAP2-1,
CD164L2, CTNNBL1, PTMA, CIB3, EXOSC1, HEXA-AS1, TMEM234, CD101, LOC642131, KHK, SLC39A5, OR10J3, CFL1, PSMG3, C11ORF48, ATG4D, LIMD2, MRPS33, ZNF324B, NANOGNB, ASB6, VCY, PCOTH, MAB21L3, DBIL5P,
SERPINC1, FBXW5, KRT34, PSMB2, MRPL2, SPCS3, DUSP28, TOR3A, OSBPL11, ANXA2R, MPND, INTS9, SMS, CIAO1, WNT9A, NLE1, TIMCCP1, FEM1C, LILRB3, CNFN, METTL26, OR6T1, HARBI1, BRD8, LRP5L,
PPA2, WDR86, B3GAT3, SCO2, DYM, FAM20B, LMF2, FIS1, SLC13A1, USF1, ITPA, SLC2A6, OGFOD1, C8A, ZNF607, PROM2, COQ3, SPN, RRH, RPL3, RPS27, EPHX3, ATXN7L3, EIF6, LARP6,
FSCB, TEDC2, PRSS23, VPS37D, SDF2, GJA8, DCLK2, DDA1, BBLN, ARMH3, LAMTOR1, DEDD, PYY, PPP1R15A, HM13, ZAN, SAA4, SLC37A3, PRPF19, BPIFA3, LIMS2, AVPR2, KRTAP10-8, RRS1, CCT8L2,
ACAP3, CD2BP2, TAAR5, LINC01102, CROCC, TALDO1, PRDM8, VSTM2L, SPAG4, TAF10, TRPV6, CSNK1G2, EPHA2, MSTO1, TCEA2, SRSF1, PTCH2, GMPPA, PEMT, CD320, KRTAP3-2, GGT7, PTPN22, RCAN1, GTF2IP1,
SDF4, RNASE7, TSLIG2, AANAT, MRPL52, TRMT61A, OR5M8, HRAS, ZNF641, POR, CLDN8, ZKSCAN8, TCOF1, SPRR2A, RPL13A, WDR12, LCE3B, ANKRD16, IFT27, ERVV-1, NCAPH2, GLRX, CSNK1D, PNPLA5, OR5I1,
ECSIT, ACD, ZC3H10, DAP, IL23A, LOC148413, RRAS2, HCN4, ALKBH3, ELOF1, RNF207, CETN1, SSH2, MCOLN1, BRI3, RTN4R, CCDC134, IGF2-AS, FAM50A, CHCHD6, FOXA3, NARF, ARSA, R3HCC1, PSMA1,
HIC1, MAP3K3, EEF1AKMT1, APCS, KMT5A, VMA12, NUTF2, ERG28, MAGEA1, TTL, SULT1A3, CCDC107, COPS6, TBC1D2, CYTH2, TXNDC17, FNDC11, HEXIM2, VARS1, RPP38, LINC00608, SNHG17, LENG8, PID1, LY6G5C,
TUBA4B, ULBP2, PRAMEF12, TRIM60, TBC1D3P5, HMHB1, OR51S1, TUBBP6, ZNF707, CAP1, MRPL49, ZPR1, ZNF646, CYB561D1, RELT, PFN1, ARSK, SPRR2C, NFASC, RER1, SERF1B, IGLON5, PNKP, CSRP3, LYPLA2,
PHB1, NME3, SPDYE3, TRIM16L, THEM6, NOSIP, LINC01521, MACROH2A2, ZNF28, NSDHL, ZNF771, KCTD13, UBE2F, EXTL3, HAO1, ZNF513, RAD51D, CEBPE, CAMK1G, DUSP13B, PAQR7, GTPBP3, NR5A2, ELAVL3, MED12,
LOC148709, ZBTB9, IFNA1, PRELID3A, ACTL7A, AK1, CSNK1A1P1, PDCD2, TBC1D28, NPLOC4, LOC440292, EIF3I, BORCS6, MEN1, H19, STK25, MIR663AHG, FRA10AC1, CIBAR1, PEX39, SPPL2B, GRPR, OR1G1, C20orf181, LYPD3,
SNHG15, PCIF1, SLC22A12, ZNF416, CD72, GEMIN8P4, TIGD3, C17orf100, RIN3, RPAP2, DENND6B, CSTPP1, TRAFD1, MRGPRD, DTD2, R3HDML, WNT9B, ELMOD1, NAXD, APBA3, CCL24, NOP16, ZNF763, OSER1, KCNAB2,
TRMT2A, CTRB2, FOXA2, SEMG2, ARHGDIB, C1QL4, SLC6A10PB, KCNV1, PTRH1, CA5A, KRABD4, CSRP1, CDIPT, KRTAP10-9, PINLYP, LOC100287590, SGF29, ROMO1, FAM193B, PTPRU, COA7, UBXN11, APRT, HCG9, LY6G6C,
AKT1, OR8G2P, AFG2B, ASB15, RWDD2A, PAQR4, HOXA6, PICK1, LRRC66, OR2J2, SIGMAR1, DMWD, LMO4, PRSS27, TOMM40L, MUC3A, OR2H2, CHRM1, GADD45GIP1, CHMP4A, LINC01559, PRPSAP2, LOC391322, PWWP2B, KLK3,
TMEM94, SQSTM1, POMC, GLRA2, NMRK2, SYTL3, ZFYVE19, LRFN1, SLC25A51, HELZ2, MAGEB18, VPS25, MRPL36, DNALI1, NPBWR1, PIP5K1P1, RHOB, TIMM44, STUB1, HIP1R, COG3, PPIEL, TBC1D7, GJB1, CIART,
NICOL1, WRAP73, APOL1, LOC643085, COX6B1, IVL, ADPRS, GAS8-AS1, LEAP2, BOLA1, BRD3OS, CXCR2P1, RFPL4B, RDH16, POLR2J4, DCTN2, GRIP1, CDK15, THAP3, KCTD14, HDHD5-AS1, XRCC6P5, BTN3A1, ZNF731P, PDE4D,
CRIP2, ARL8A, POM121C, DNTTIP1, JAG1, UBTFL1, RAB38, ARL4D, POPDC2, ZBTB48, SPATA2L, NAT9, FBXO4, UBE2G2, WNT3A, POLR1A, PRCC, CYB5D2, MAP10, KRT4, COMMD3, ZNF436, PRSS58, MTFR1L, TIMM8A,
FHL2, MPL, PYGO2, ACTG1P4, SEMA4G, PPP1R14B, COQ8B, ZFAND2A, GLI4, ARMH1, ERCC1, JADE3, VMP1, LDB1, PNO1, EPN1, SKIC8, URM1, TNPO2, CSF3R, FFAR1, ZNF358, RRP7BP, ADM5, DNLZ,
NUDT2, CELA2A, LPAR2, LOC391334, COA4, LSM4, SLC7A6, TMEM138, SOFU1, NUS1, KRTAP10-6, TUBA3C, PSMC3, TCHH, TBL3, MCRS1, MPPE1, CRSP8P, MIR124-1HG, DMBT1, LMTK2, MYD88, ABHD10, TIMM23, C4BPA,
ZNF793, CDC37, LRRC45, TNK2, PTPN5, CABP5, EVC, LOC401480, HSD17B7, POLB, KCNC3, OR6W1P, RTEL1, FBXW12, SPTBN2, ZNF582, RPS19BP1, TAP2, TEKT4P2, IFNL3, C19orf53, RABL2B, PIERCE2, PLEKHG6, APCDD1L,
SIRT7, ZNF440, NSFL1C, ANTKMT, WBP1, SIGLEC9, FSD1, MTHFD1L, DMAC1, LOXL3, FNDC8, TNFAIP1, RPS10, SLITRK5, ZNF263, LOC100286946, N4BP1, PMS2P3, FAT4, ZNF19, CLIP4, PDAP1, CCAR2, C11orf21, CCDC32,
FCAMR, OTOR, QSOX2, MAFG-AS1, ARFRP1, SLC20A2, ATG13, LOC100288233, ACTR1A, ZNF580, SCGB3A2, OR5P2, IL34, ZNF692, FDPS, DGKZ, PSORS1C2, MLF2, SHOX, LAMB2P1, OPN4, AZU1, PRSS56, UQCC1, RHBDD3,
IGFALS, ST3GAL3, SSU72P1, ZNF343, NKX2-3, STRN4, HSD17B10, C8orf58, GNB5, IL9R, UPK3B, TBP, SLC25A1, KCNK15, LEMD3, ICOSLG, OXT, MYOM2, MIR4453HG, KRTAP27-1, TTLL1, FBXL6, ZNF221, FDXR, SAR1A,
RBM4, GGT3P, YJU2, MIR205HG, TRAPPC14, SLC35B2, GRHL1, CS, OLMALINC, PRSS55, FIBP, INHBC, MAPK3, CLDN1, ITPRIP, GSS, CORO1A, COXFA4L3, FBXL19, LLGL1, VPS9D1, HPS6, ABHD17AP4, A1BG, DUSP29,
YJU2B, MTNR1A, NCR3, CNOT12, ACAA1, FAM131B, NAPA, HPDL, AKIP1, LOC401098, OR51T1, DEF8, KLHL36, SMTNL1, IQSEC3P3
